Organism: Homo sapiens
Source: miEAA, NPInter precursor

microRNAs (1):
hsa-mir-98

microRNA set: NONHSAG037979
